KDM4C (Homo sapiens): relations recorded in curated interaction databases

KDM4C interacts with ACO2 (IntAct/BioGRID) [PMID 24981860]; ACTN4 (IntAct/BioGRID) [PMID 24981860]; AHCY (IntAct/BioGRID) [PMID 24981860]; ALDH18A1 (IntAct/BioGRID) [PMID 24981860]; APEX1 (IntAct/BioGRID) [PMID 24981860]; CA2 (IntAct/BioGRID) [PMID 24981860]; CANX (IntAct/BioGRID) [PMID 24981860]; CBX4 (IntAct) [PMID 22078878]; CNBP (IntAct/BioGRID) [PMID 24981860]; CSTA (IntAct/BioGRID) [PMID 24981860]; CTBP2 (IntAct/BioGRID) [PMID 24981860]; CTTN (IntAct/BioGRID) [PMID 24981860]; DLST (IntAct/BioGRID) [PMID 24981860]; DSCAM (IntAct) [PMID 35914814]; EEF1A2 (IntAct/BioGRID) [PMID 24981860]; EEF1B2 (IntAct/BioGRID) [PMID 24981860]; EEF1D (IntAct/BioGRID) [PMID 24981860]; EEF2 (BioGRID) [PMID 33558705]; EIF5A (IntAct/BioGRID) [PMID 24981860]; EIF6 (IntAct/BioGRID) [PMID 24981860]; EPB41 (IntAct/BioGRID) [PMID 24981860]; EPB41L3 (IntAct/BioGRID) [PMID 24981860]; ERP44 (IntAct/BioGRID) [PMID 24981860]; FBXO22 (BioGRID) [PMID 33558705]; FHL1 (IntAct/BioGRID) [PMID 24981860].
KDM4C interacts with GATD3 (IntAct/BioGRID) [PMID 24981860]; GLUD1 (IntAct/BioGRID) [PMID 24981860]; H3-3A (BioGRID) [PMID 17403666]; H3-3B (BioGRID) [PMID 17403666]; H3C1 (BioGRID) [PMID 16732293]; H3C10 (BioGRID) [PMID 16732293]; H3C11 (BioGRID) [PMID 16732293]; H3C12 (BioGRID) [PMID 16732293]; H3C13 (IntAct/BioGRID) [PMID 21575637, 23219879]; H3C14 (IntAct/BioGRID) [PMID 21575637, 23219879]; H3C15 (IntAct/BioGRID) [PMID 21575637, 23219879]; H3C2 (BioGRID) [PMID 16732293]; H3C3 (BioGRID) [PMID 16732293]; H3C4 (BioGRID) [PMID 16732293]; H3C6 (BioGRID) [PMID 16732293]; H3C7 (BioGRID) [PMID 16732293]; H3C8 (BioGRID) [PMID 16732293]; HDAC1 (BioGRID) [PMID 21637537]; HDAC3 (BioGRID) [PMID 21637537]; HIF1A (BioGRID) [PMID 23129632]; HOMER1 (IntAct/BioGRID) [PMID 24981860]; IDH2 (IntAct/BioGRID) [PMID 24981860]; IRS4 (BioGRID) [PMID 33558705]; KDM4A (BioGRID) [PMID 17207460]; ME2 (IntAct/BioGRID) [PMID 24981860].
KDM4C interacts with MOV10 (BioGRID) [PMID 22658674]; MTAP (IntAct/BioGRID) [PMID 24981860]; NME2 (IntAct/BioGRID) [PMID 24981860]; NXF1 (BioGRID) [PMID 22658674]; PNP (IntAct/BioGRID) [PMID 24981860]; PPA2 (IntAct/BioGRID) [PMID 24981860]; PPARG (BioGRID) [PMID 21637537]; PPP2R2A (BioGRID) [PMID 33558705]; RANGAP1 (IntAct/BioGRID) [PMID 24981860]; RCC1 (IntAct/BioGRID) [PMID 24981860]; RIF1 (IntAct/BioGRID) [PMID 24981860]; RNH1 (BioGRID) [PMID 33558705]; RPL3 (BioGRID) [PMID 33558705]; RPL30 (IntAct/BioGRID) [PMID 24981860]; SF3A1 (IntAct/BioGRID) [PMID 24981860]; SF3A3 (IntAct/BioGRID) [PMID 24981860]; SHMT2 (IntAct/BioGRID) [PMID 22658674, 24981860]; SMCHD1 (IntAct/BioGRID) [PMID 24981860]; TP53 (BioGRID) [PMID 33462212]; TRAP1 (IntAct/BioGRID) [PMID 24981860]; TRIM21 (IntAct/BioGRID) [PMID 24981860]; TRIM25 (BioGRID) [PMID 29117863]; UBA1 (BioGRID) [PMID 33558705]; USP9X (BioGRID) [PMID 33558705]; VIM (BioGRID) [PMID 33558705].
KDM4C interacts with VIRMA (BioGRID) [PMID 29507755].